Organism: Saccharomyces cerevisiae
Source: YeastEnrichr library InterPro Domains 2019
Set type: genes whose proteins contain a domain or belong to a family

Genes (14):
ESC2, HUB1, RPL40A, USA1, UBP6, MDY2, DSK2, UBI4, RAD23, ALF1, RPL40B, RPS31, SMT3, RUB1

Gene set: Ubiquitin domain
